Organism: Homo sapiens
Source: Probes & Drugs

Targets (4):
- CYP2C19 (cytochrome P450 family 2 subfamily C member 19): biochemical pActivity 4.61
- CYP3A4 (cytochrome P450 family 3 subfamily A member 4): biochemical pActivity 5.39
- KCNH2 (potassium voltage-gated channel subfamily H member 2): biochemical pActivity 5.32
- KIF11 (kinesin family member 11): inhibitor; biochemical pActivity 8.6; drug target

Compound: ISPINESIB
